GO term: mitotic spindle formation (spindle phase one)
Species: Nakaseomyces glabratus CBS 138
Database: Gene Ontology annotations
Description: The cell cycle process in which the distance is lengthened between poles of the mitotic spindle during mitotic prophase.
Identifier: GO:0061804
Synonyms: mitotic spindle elongation during mitotic prophase; mitotic spindle elongation during prophase; mitotic spindle elongation during prophase and prometaphase
Parent terms: is a mitotic spindle organization; part of mitotic spindle elongation; part of mitotic spindle assembly
Aspect: biological process
Evidence codes: IEA electronic annotation

Genes annotated directly (1):
- CAGL0I07029g: acts upstream of or within, IEA
